Pathway: renal cell carcinoma pathway
Species: Rattus norvegicus
Database: Rat Genome Database Pathway Ontology annotations
Description: Renal cell cancer, although representing a small percentage of human neoplasms, has one of the highest rates of mortality amongst genitourinary cancers. Several mutated genes and associated altered pathways have been implicated in the condition but many more remain to be elucidated.
Identifier: PW:0001017
Synonyms: adenocarcinoma of kidney pathway; hypernephroma pathway; RCC pathway; renal cell cancer pathway
Parent terms: is a urogenital cancer pathway
Evidence codes: IEA electronic annotation; ISO sequence orthology

Genes annotated directly (9):
- Fh (fumarate hydratase): ISO PMID:17211469
- Kdm5c (lysine demethylase 5C): ISO PMID:22035299
- Kdm6a (lysine demethylase 6A): ISO PMID:21654818
- Pbrm1 (polybromo 1): ISO PMID:21654818; ISO PMID:22035299
- Sdhb (succinate dehydrogenase complex iron sulfur subunit B): ISO PMID:21771581
- Sdhd (succinate dehydrogenase complex subunit D): ISO PMID:21771581
- Setd2 (SET domain containing 2, histone lysine methyltransferase): ISO PMID:21654818; ISO PMID:22035299
- Uty (ubiquitously transcribed tetratricopeptide repeat containing, Y-linked): ISO PMID:21654818; ISO PMID:22035299
- Vhl (von Hippel-Lindau tumor suppressor): IEA from KEGG; ISO PMID:22035299

Genes annotated directly: IEA from KEGG (67):
Akt1, Akt2, Akt3, Arnt, Arnt2, Braf, Cdc42, Crebbp, Crk, Crkl, Cul2, Egln1, Egln2, Egln3, Elob, Eloc, Ep300, Epas1, Ets1, Flcn, Gab1, Grb2, Hgf, Hif1a, Hras,
Jun, Kras, Map2k1, Map2k2, Mapk1, Mapk3, Met, Nras, Pak1, Pak2, Pak3, Pak4, Pak5, Pak6, Pdgfa, Pdgfb, Pgf, Pik3ca, Pik3cb, Pik3cd, Pik3r1, Pik3r2, Pik3r3, Pik3r5, Ptpn11,
Rac1, Raf1, Rap1a, Rap1b, Rapgef1, Rbx1, Slc2a1, Sos1, Sos2, Tgfa, Tgfb1, Tgfb2, Tgfb3, Vegfa, Vegfb, Vegfc, Vegfd
